Organism: Homo sapiens
Source: Harmonizome dataset Pathway Commons Protein-Protein Interactions
Set type: interacting protein
Association: protein-protein associations from low-throughput or high-throughput protein-protein interaction data
Measurement: association by data aggregation

Genes (7):
PJA1, RFFL, TRIM54, TRIM55, TRIM63, UBC, USP28

Gene set: ATXN3L
ataxin 3-like. This intronless gene may be a pseudogene (PMID:11450850). This gene is similar to the multi-exon gene which encodes ataxin 3 and contains a coding region which could encode a protein similar to ataxin 3. Mutations in the gene encoding ataxin 3 are associated with Machado-Joseph disease. [provided by RefSeq, Sep 2011] (NCBI Entrez Gene Database, 92552)
Link: http://www.ncbi.nlm.nih.gov/gene/92552
